Organism: Rattus norvegicus
Source: Gene Ontology annotations
Aspect: biological process
Evidence codes: ISO sequence orthology

Genes annotated directly (1):
- Gng8 (G protein subunit gamma 8): acts upstream of or within, ISO

GO term: cellular response to pheromone
Any process that results in a change in state or activity of a cell (in terms of movement, secretion, enzyme production, gene expression, etc.) as a result of a pheromone stimulus.
Identifier: GO:0071444
Synonyms: cellular pheromone response
Parent terms: is a response to pheromone; is a cellular response to chemical stimulus
